Organism: Homo sapiens
Source: ChEA3 tissue library, lymphatic
Content: genes co-expressed with the factor in samples of this tissue

Co-expressed genes (300):
RPA1 YWHAZ RP11-269M20.1 COMMD8 KRT83 CTC-512J14.7 CD164 IGHEP2 RP11-364M6.1 PPIAP6 EIF4A2P1 SLC25A39P1 DHX35 METTL15P1 UBB SH2D1B ALG1L10P PPCDC RCBTB2 RPA2 PTPN7 SLC25A35 C14orf119 VTA1 STN1
KIT RP11-116B19.2 CTD-2184D3.1 ZNF16 HMHB1 RP11-204C16.4 METTL23 GPR68 RP11-5N19.3 LTA4H TTC31 TBC1D31 PPIA TSPYL4 SNRPEP2 PGBD3 TAF1B NMUR1 TSEN15 ZBED1P1 IFITM1 ATXN10 ANO7 M6PR POLR2G
CACNA2D4 CBLL1 PSMD10 RP11-115A14.1 EIPR1 NCR1 CTC-505O3.1 TRIM21 FAM120B FAM185BP SLC35A4 CDC42 MYL12A MSX2P1 CD58 BMS1P16 RPL29P11 SELPLG PTGDR HSPE1-MOB4 RP11-295B17.6 THAP8 UBIAD1 STK26 KLRF2
ALDOAP2 IST1 RDM1 CICP7 HENMT1 SLC25A5P1 RP11-263K4.1 PIGC POLE3 SDHAF3 RAET1K ATF7IP2 FTH1P24 ATP5F1BP1 TES CDPF1 TADA1 TMEM234 CENPL MAP3K7 SLC4A10 GDAP1 IKBKE MTERF2 NPRL2
FBXW9 HPS3 STMP1 CRACR2A HOPX ACTBP7 TEX30 PCMT1 NCR2 B9D2 TSNAX PRMT6 RPL7P46 CD300C IL2RG PRAM1 S100A4 SPDYE21 TRGV9 ZBTB16 LBHD1 LL0XNC01-116E7.4 KCTD9P1 TFB1M RORC
ORC5 KLRB1 PMS2P5 VPS45 IFITM2 SIGLEC7 ATAD1 PSMB1 EMP3 ATP5F1EP2 AC254944.1 BACC1 AC005017.2 AP000350.10 CENPK RP11-60C6.8 RP3-415N12.1 RFC2 RBPJ ACOT8 COX10 SLF1 SHLD3 RPS27AP2 HNRNPK
AC013399.3 CMTM6 CTD-2514C3.1 GAPDHP73 RPUSD3 AC007325.1 ABHD13 ACTG1P11 ACTG1P2 PARS2 RP11-366M4.11 ELOVL6 YTHDF2 TMIGD2 RP11-217O12.1 GPS2P1 LST1 ARL6 TXK CFL1 UBE2L6 ASTE1 TOR1A ABRACL RBPJP6
MYD88 KRT81 TRDC SPCS2P4 MAD2L1BP SRP9 AP004289.2 TNFSF14 TCTA EXOC2 YWHAQ CD52 NDUFS8 AP000344.4 RP11-705C15.2 TRGV5P CYB561D2 MSANTD4 DAZAP2 TMEM229B FIBP RP11-114F3.5 JAGN1 RP11-251G23.2 RP11-646D13.1
CNBP SFR1 KLHL28 RAP1B PPP2R3C RP11-3L10.3 PIAS3 BCAS1 PSMA1 MPZL3 PIGV HAT1 ESYT1 RP11-307P22.1 PDHB PTPN4 AP000563.2 CFL1P5 METAP1 MFF DCAF11 TMEM216 PIGM ORMDL2 SPDYE9
RPS6P25 SLA SPIN2B ELOVL1 GALE NCR3 IL32 IL18RAP YEATS4 IPCEF1 EEF1A1P14 AAGAB PTER CTC-448F2.3 DCUN1D1 RP11-162O14.1 RP11-162O14.2 KCTD7 MTND2P2 RAPGEF6 ZFP36L1 AC013264.1 LDAH CD96 NRM
RTKN2 POGLUT2 RIBC2 RPL9P25 SLC25A40 BIN2 ENTPD1 RP11-504G3.4 LPXN TMEM230 SLFN12L LMAN2L AC090286.2 MTRF1LP1 EMBP1 CALM1P1 ATF4P1 ATF4P2 BMAL1 RP11-95M15.2 RP11-420H19.3 CEP20 MYCBP KRT86 YWHAEP7
RARG RAB37 TRGC1 PDE6G RNF4 ARL6IP5 TIMM23 EXOSC3P1 ATP23 PCIF1 UBLCP1 TPP2 LIF STAT1 KARS1P1 BNIP1 PPIHP1 SF3A3P2 KIF22 CLIC1 SLC35G6 ARHGEF6 VCF1 KYAT3 OR7M1P

Transcription factor: TIGD4 (tigger transposable element derived 4)
